# presynaptic active zone membrane (GO:0048787)

Organism: Homo sapiens
Source: miEAA, GO Annotations indirect mature

microRNAs (114):
- hsa-miR-4728-5p
- hsa-miR-3919
- hsa-miR-95-5p
- hsa-miR-3185
- hsa-miR-10b-5p
- hsa-miR-1237-5p
- hsa-miR-508-5p
- hsa-miR-6785-5p
- hsa-miR-887-5p
- hsa-miR-606
- hsa-let-7f-5p
- hsa-miR-142-3p
- hsa-miR-6499-3p
- hsa-miR-4457
- hsa-miR-4756-5p
- hsa-miR-6129
- hsa-let-7b-5p
- hsa-miR-7160-3p
- hsa-miR-3675-3p
- hsa-miR-4697-5p
- hsa-miR-6089
- hsa-miR-6781-5p
- hsa-miR-6130
- hsa-miR-181c-5p
- hsa-miR-4650-3p
- hsa-miR-6770-5p
- hsa-miR-6849-3p
- hsa-miR-4510
- hsa-let-7i-5p
- hsa-miR-16-5p
- hsa-miR-6846-5p
- hsa-miR-4684-5p
- hsa-miR-1273h-5p
- hsa-miR-6814-5p
- hsa-miR-455-3p
- hsa-miR-125b-2-3p
- hsa-miR-3689a-3p
- hsa-let-7a-5p
- hsa-miR-6780a-5p
- hsa-miR-149-3p
- hsa-miR-6883-5p
- hsa-let-7d-5p
- hsa-let-7g-5p
- hsa-miR-558
- hsa-miR-6848-5p
- hsa-miR-181d-5p
- hsa-miR-26b-5p
- hsa-miR-6788-5p
- hsa-miR-6813-3p
- hsa-miR-6831-5p
- hsa-miR-7515
- hsa-miR-4786-3p
- hsa-miR-181a-5p
- hsa-miR-4500
- hsa-let-7c-5p
- hsa-miR-548s
- hsa-miR-6731-5p
- hsa-miR-3190-5p
- hsa-let-7e-5p
- hsa-miR-375-3p
- hsa-miR-377-5p
- hsa-miR-8085
- hsa-miR-519c-3p
- hsa-miR-1247-3p
- hsa-miR-92a-3p
- hsa-miR-15b-3p
- hsa-miR-3145-5p
- hsa-miR-3926
- hsa-miR-513b-5p
- hsa-miR-6127
- hsa-miR-34a-5p
- hsa-miR-4488
- hsa-miR-128-1-5p
- hsa-miR-519b-3p
- hsa-miR-5192
- hsa-miR-6133
- hsa-miR-5007-5p
- hsa-miR-136-3p
- hsa-miR-3120-3p
- hsa-miR-1321
- hsa-miR-181b-5p
- hsa-miR-3689b-3p
- hsa-miR-342-3p
- hsa-miR-3927-3p
- hsa-miR-218-5p
- hsa-miR-98-5p
- hsa-miR-6086
- hsa-miR-1249-5p
- hsa-miR-519a-3p
- hsa-miR-128-2-5p
- hsa-miR-3154
- hsa-miR-202-3p
- hsa-miR-30b-3p
- hsa-miR-30c-2-3p
- hsa-miR-205-3p
- hsa-miR-335-5p
- hsa-miR-4458
- hsa-miR-4641
- hsa-miR-3160-3p
- hsa-miR-6797-5p
- hsa-miR-5188
- hsa-miR-6878-5p
- hsa-miR-3689c
- hsa-miR-6779-5p
- hsa-miR-3065-3p
- hsa-miR-4739
- hsa-miR-6804-5p
- hsa-miR-4487
- hsa-miR-30c-1-3p
- hsa-miR-3189-3p
- hsa-miR-124-3p
- hsa-miR-3200-3p
- hsa-miR-373-3p
- hsa-miR-6516-5p
